Organism: Homo sapiens
Source: Alliance of Genome Resources disease annotations
Evidence codes: IAGP association of genotype and phenotype; IEA electronic annotation

Associated genes (2):
- TOP2A (DNA topoisomerase II alpha): implicated via orthology, IEA based on TOP2 (Sce)
- TOP2B (DNA topoisomerase II beta): implicated via orthology, IEA based on TOP2 (Sce) | implicated, IAGP

Further genes annotated to more specific terms (56):
- LRRC8A (leucine rich repeat containing 8 VRAC subunit A)
- HYOU1 (hypoxia up-regulated 1)
- CR2 (complement C3d receptor 2)
- CD40 (CD40 molecule)
- CD79B (CD79b molecule)
- CD40LG (CD40 ligand)
- STAT3 (signal transducer and activator of transcription 3)
- OAS1 (2'-5'-oligoadenylate synthetase 1)
- PIK3R1 (phosphoinositide-3-kinase regulatory subunit 1)
- SH3KBP1 (SH3 domain containing kinase binding protein 1)
- DCLRE1C (DNA cross-link repair 1C)
- IRF2BP2 (interferon regulatory factor 2 binding protein 2)
- TNFRSF13C (TNF receptor superfamily member 13C)
- PECAM1
- PRKCD (protein kinase C delta)
- CD19 (CD19 molecule)
- IL6R (interleukin 6 receptor)
- AICDA (activation induced cytidine deaminase)
- FLT3LG (fms related receptor tyrosine kinase 3 ligand)
- SLC39A7 (solute carrier family 39 member 7)
- ADA2 (adenosine deaminase 2)
- SEC61A1 (SEC61 translocon subunit alpha 1)
- MS4A1 (membrane spanning 4-domains A1)
- SPI1 (Spi-1 proto-oncogene)
- TYK2 (tyrosine kinase 2)
- DOCK8 (dedicator of cytokinesis 8)
- CTLA4 (cytotoxic T-lymphocyte associated protein 4)
- IL21R (interleukin 21 receptor)
- IFNG (interferon gamma)
- UNG (uracil DNA glycosylase)
- HLA-DQB1 (major histocompatibility complex, class II, DQ beta 1)
- NFKB1 (nuclear factor kappa B subunit 1)
- NFKB2 (nuclear factor kappa B subunit 2)
- CD79A (CD79a molecule)
- TCF3 (transcription factor 3)
- FCGR2A (Fc gamma receptor IIa)
- ICOS
- IGLL1 (immunoglobulin lambda like polypeptide 1)
- ADA (adenosine deaminase)
- MBL2 (mannose binding lectin 2)
- BLNK
- TNFRSF11A (TNF receptor superfamily member 11a)
- CD81 (CD81 molecule)
- SEL1L (SEL1L adaptor subunit of SYVN1 ubiquitin ligase)
- ZNF341 (zinc finger protein 341)
- STAT6 (signal transducer and activator of transcription 6)
- IKZF1 (IKAROS family zinc finger 1)
- IL21 (interleukin 21)
- IL6ST (interleukin 6 cytokine family signal transducer)
- MVK (mevalonate kinase)
- LRBA (LPS responsive beige-like anchor protein)
- TNFRSF13B (TNF receptor superfamily member 13B)
- IKBKG (inhibitor of nuclear factor kappa B kinase regulatory subunit gamma)
- ARHGEF1 (Rho guanine nucleotide exchange factor 1)
- IGHM (immunoglobulin heavy constant mu)
- BTK (Bruton tyrosine kinase)

Disease: B cell deficiency
A primary immunnodeficiency disease that is caused by a lack of infection-fighting antibody producing B cells (immunoglobulins) or B cells that are not functioning properly.
Identifier: DOID:2115
Synonyms: B cell (antibody) deficiencies; immunoglobulin heavy chain deficiency; immunoglobulin heavy chain deletion
Parent terms: is a primary immunodeficiency disease
Child terms with annotated genes: immunoglobulin alpha deficiency (4); immunodeficiency 125 (1); immunodeficiency 62 (1); immunodeficiency 61 (1); agammaglobulinemia (39); hyperimmunoglobulin syndrome (13); selective immunoglobulin deficiency disease (18)
